Organism: Homo sapiens
Source: Harmonizome dataset GeneRIF Biological Term Annotations
Set type: biological term
Association: gene-biological term associations from literature-supported statements describing functions of genes
Measurement: association by literature curation

Genes (2443):
A1BG, ABCA1, ABCA4, ABCB1, ABCB11, ABCC1, ABCC11, ABCC2, ABCC4, ABCC6, ABCC8, ABCG2, ABCG5, ABCG8, ABHD16A, ABHD2, ABL1, ACADM, ACAT1, ACD, ACE, ACE2, ACKR1, ACKR2, ACKR3,
ACKR4, ACKR5, ACO1, ACO2, ACP1, ACP3, ACTA1, ACTC1, ACTN3, ACTN4, ACVR1B, ADA, ADAM10, ADAM12, ADAM17, ADAM33, ADAMTS13, ADAMTS18, ADAMTS4, ADAMTS5, ADARB1, ADCYAP1, ADD1, ADD2, ADGRE2,
ADH1B, ADH1C, ADH4, ADIPOQ, ADIPOR1, ADIPOR2, ADIPQTL4, ADK, ADM, ADNP, ADNP2, ADORA2A, ADORA3, ADPGK, ADRA1A, ADRA1B, ADRA1D, ADRA2A, ADRA2B, ADRB1, ADRB2, ADRB3, AFAP1L2, AFP, AGER,
AGO1, AGO2, AGT, AGTR1, AGTR2, AHR, AHRR, AHSG, AHSP, AICDA, AIFM1, AIM2, AIMP1, AIRE, AKAP13, AKAP5, AKR1C1, AKR1C2, AKR1C3, AKT1, AKT2, ALAD, ALB, ALCAM, ALDH1A1,
ALDH2, ALDH3A1, ALDH5A1, ALDOA, ALDOB, ALK, ALMS1, ALOX12, ALOX15, ALOX5, ALOX5AP, ALPL, AMACR, AMELX, AMH, AMPD1, AMY1A, ANG, ANGPT1, ANGPT2, ANGPTL6, ANKH, ANKHD1, ANKK1, ANO1,
ANPEP, ANTXR1, ANXA1, ANXA10, ANXA2, ANXA4, ANXA5, ANXA6, AOC1, AOC3, APAF1, APC, APCS, APEX1, APH1A, APLN, APOA1, APOA4, APOA5, APOB, APOBEC3A, APOBEC3B, APOBEC3F, APOBEC3G, APOC1,
APOC2, APOC3, APOE, APOH, APOL1, APP, APPL1, APPL2, APTX, AQP1, AQP4, AQP5, AQP9, AR, AREG, ARF6, ARG1, ARG2, ARHGDIA, ARHGEF6, ARID5B, ARMS2, ARPC5, ARRB1, ARRB2,
ARSB, ARTN, AS3MT, ASAH1, ASCL1, ASNS, ASPA, ASPM, ASPN, ASXL1, ATF1, ATF2, ATF6, ATG16L1, ATM, ATP1A1, ATP1A2, ATP2A2, ATP2A3, ATP2B1, ATP2B3, ATP4B, ATP5F1A, ATP5F1B, ATP6V0D1,
ATP6V0D2, ATP7B, ATRIP, ATRN, ATXN3, AURKA, AURKB, AVEN, AVP, AVPR2, AXL, AZGP1, AZIN1, B2M, B3GALT5, B3GAT1, B3GNT5, BAALC, BACH1, BAD, BAG1, BAG3, BAG6, BAK1, BAX,
BCAN, BCAR1, BCCIP, BCHE, BCL11B, BCL2, BCL2A1, BCL2L1, BCL2L12, BCL6, BCR, BDKRB1, BDKRB2, BDNF, BECN1, BGLAP, BHLHA15, BIRC2, BIRC3, BIRC5, BIRC7, BLM, BLMH, BMI1, BMP1,
BMP2, BMP4, BMP6, BMP7, BMPR1A, BMPR2, BNIP3, BPIFA1, BRAF, BRCA1, BRCA2, BRD4, BRINP3, BRK1, BSG, BST1, BUB1, BUB1B, C1QC, C1QTNF1, C3, C4A, C4B, C5, C9orf72,
CA1, CA12, CA9, CACNA1C, CAD, CADM1, CALCA, CALCRL, CALR, CAMK2A, CAMP, CANX, CAP2, CAPN1, CAPN10, CAPN2, CAPNS1, CARD8, CARM1, CARS1, CASP1, CASP3, CASP6, CASP8, CASP9,
CASR, CAST, CAT, CAV1, CAV3, CAVIN3, CBFB, CBL, CBR3, CBS, CCDC7, CCK, CCL11, CCL17, CCL18, CCL2, CCL20, CCL22, CCL23, CCL24, CCL26, CCL27, CCL3, CCL3L1, CCL4,
CCL4L1, CCL4L2, CCL5, CCL7, CCM2, CCN2, CCN3, CCN4, CCN5, CCN6, CCNA1, CCNA2, CCNB1, CCNB2, CCND1, CCND2, CCND3, CCNE1, CCNG1, CCNH, CCR1, CCR2, CCR3, CCR4, CCR5,
CCR6, CCR7, CD14, CD151, CD163, CD180, CD19, CD1A, CD200, CD200R1, CD209, CD226, CD247, CD27, CD274, CD276, CD28, CD34, CD36, CD38, CD4, CD40, CD40LG, CD44, CD46,
CD5, CD55, CD59, CD63, CD68, CD69, CD70, CD74, CD80, CD81, CD82, CD86, CD8A, CD9, CD99, CDA, CDC14A, CDC42, CDC50CP, CDC7, CDH1, CDH13, CDH2, CDK2, CDK3,
CDK4, CDK6, CDK7, CDKN1A, CDKN1B, CDKN2A, CDKN2B, CDX1, CDX2, CEACAM1, CEACAM16, CEACAM5, CEACAM6, CEACAM8, CEBPA, CEBPB, CENPF, CENPH, CERK, CES1, CETP, CFH, CFHR1, CFL2, CFLAR,
CFTR, CGA, CGB3, CGB5, CHCHD10, CHEK1, CHEK2, CHGA, CHGB, CHI3L1, CHIT1, CHL1, CHRM1, CHRM2, CHRM3, CHRNA4, CHRNA7, CHRNB2, CHRNB4, CHUK, CIB1, CIDEA, CISH, CKM, CKMT2,
CKS1B, CKS2, CLC, CLCN1, CLDN1, CLDN14, CLDN4, CLDN5, CLDN7, CLEC4M, CLIC2, CLOCK, CLPTM1L, CLU, CMA1, CNDP2, CNOT12, CNOT3, CNR1, CNR2, COL10A1, COL12A1, COL18A1, COL1A1, COL3A1,
COL4A1, COL6A3, COL7A1, COL8A2, COMP, COMT, COPS5, CORIN, CORO1C, COTL1, CPA6, CPAP, CPB2, CPD, CPS1, CPT1A, CPT1B, CR1, CR2, CRABP2, CRBN, CREB1, CREM, CRH, CRHBP,
CRHR1, CRHR2, CRIM1, CRIPTO, CRISP1, CRLF2, CRP, CRTAP, CRTC1, CRY2, CRYAA, CRYAB, CRYBG1, CSAG2, CSF1, CSF1R, CSF2, CSF2RA, CSF2RB, CSF3, CSGALNACT1, CSH1, CSN2, CSNK2B, CSPG4,
CST3, CSTA, CTAG1B, CTCF, CTCFL, CTF1, CTLA4, CTNNA1, CTNNB1, CTNNBIP1, CTNND1, CTSB, CTSD, CTSK, CTSL, CTSS, CTTN, CUL1, CX3CL1, CX3CR1, CXADR, CXCL1, CXCL10, CXCL11, CXCL12,
CXCL13, CXCL16, CXCL5, CXCL8, CXCL9, CXCR1, CXCR2, CXCR3, CXCR4, CXCR5, CXCR6, CYB5A, CYBA, CYBB, CYP11A1, CYP11B2, CYP17A1, CYP19A1, CYP1A1, CYP1A2, CYP1B1, CYP21A2, CYP24A1, CYP26A1, CYP26B1,
CYP27B1, CYP2A13, CYP2A6, CYP2B6, CYP2C19, CYP2C8, CYP2C9, CYP2D6, CYP2E1, CYP2W1, CYP3A4, CYP3A5, CYP46A1, CYP4A11, CYP4F2, CYP4F3, CYP7A1, CYP7B1, CYSLTR1, DAPK1, DAZ1, DCBLD2, DCDC1, DCK, DCN,
DCX, DDIT3, DDR1, DDX39A, DEFA1, DEFA1A3, DEFA3, DEFA5, DEFB1, DEFB103B, DEFB4A, DEFT1P2, DEPTOR, DFFB, DGCR8, DHCR24, DHFR, DHX58, DIABLO, DICER1, DIO2, DIO3, DIRAS3, DISC1, DKC1,
DKK1, DKK2, DKK3, DLG1, DLK1, DLL1, DLL4, DMBT1, DMD, DMP1, DMPK, DNM1L, DNMT1, DNMT3A, DNMT3B, DOCK8, DPP4, DPYD, DRD1, DRD2, DRD4, DRD5, DROSHA, DSG2, DSG3,
DTNBP1, DUOX1, DUOX2, DUSP22, DUSP6, DYNC2H1, DYSF, E2F1, E2F3, E2F5, EBAG9, ECE1, ECT2, EDN1, EDNRA, EDNRB, EFNA1, EFNB2, EFS, EGF, EGFL7, EGFR, EGLN1, EIF1AX, EIF2AK2,
EIF3A, EIF3I, EIF4E, EIF5A, EIF5A2, ELANE, ELAVL1, ELOVL5, EML4, EMP1, EMP3, ENAH, ENG, ENHO, ENO1, ENO2, ENPP1, ENPP2, ENTPD1, ENTPD3, EPAS1, EPCAM, EPHA1, EPHA2, EPHA3,
EPHB4, EPHX1, EPHX2, EPO, EPOR, ERBB2, ERBB3, ERBB4, ERCC1, ERCC2, ERCC4, ERCC5, ERG, ERVW-1, ESAM, ESM1, ESR1, ESR2, ESRRA, ESRRG, ETS1, ETS2, ETV1, ETV5, ETV6,
EZH2, EZR, F10, F11R, F12, F13A1, F2, F2R, F2RL1, F2RL2, F2RL3, F3, F5, F7, F8, F9, FAAH, FAAH2, FABP1, FABP2, FABP3, FABP4, FABP5, FABP6, FADD,
FADS1, FADS2, FAIM2, FAP, FAS, FASLG, FASN, FAT1, FBLN1, FBN1, FBXO10, FBXO42, FBXW7, FCER1A, FCER2, FCGR1A, FCGR2A, FCGR2B, FCGR3A, FCGR3B, FCN1, FCRL1, FCRL3, FCRLA, FDPS,
FDX2, FECH, FETUB, FFAR3, FFAR4, FGA, FGB, FGF1, FGF10, FGF2, FGF21, FGF23, FGF3, FGFR1, FGFR2, FGFR3, FGFR4, FGG, FGL2, FHIT, FHL1, FHL2, FKBP5, FKRP, FLG,
FLOT1, FLOT2, FLT1, FLT3, FLT4, FMOD, FMR1, FN1, FNDC5, FNTB, FOLH1, FOLR1, FOS, FOXA1, FOXL2, FOXM1, FOXN3, FOXO1, FOXP1, FOXP2, FOXP3, FPGS, FPR1, FSCN1, FSCN2,
FSHB, FSHR, FST, FSTL1, FSTL3, FTCDNL1, FTH1, FTL, FTMT, FTO, FUT2, FUT3, FUT5, FUT6, FXN, FYN, G6PC2, G6PD, GAA, GABPA, GABRA2, GABRA3, GABRB3, GABRG2, GAD2,
GADD45A, GALC, GALNT1, GALNT14, GALNT6, GART, GAS6, GAST, GATA1, GATA2, GATA3, GATA4, GBA1, GBP1, GC, GCG, GCGR, GCK, GCKR, GCNT1, GDF11, GDF15, GDF6, GDF9, GDNF,
GFAP, GFI1, GGCX, GGT1, GH1, GHR, GHRHR, GHRL, GHSR, GJA1, GJA4, GJA5, GJB1, GJB2, GLA, GLB1, GLI1, GLI2, GLO1, GLRX2, GLRX3, GNAI2, GNAS, GNAS-AS1, GNB1,
GNB3, GNE, GNRH1, GOLM1, GOT1, GOT2, GP1BA, GP2, GP6, GPC3, GPIHBP1, GPLD1, GPR50, GPT, GPX1, GREM1, GRIK3, GRM1, GRM5, GRN, GRP, GSK3B, GSN, GSR, GSTA1,
GSTM1, GSTM2, GSTO2, GSTP1, GSTT1, GSTZ1, GTF2H4, GUCA2B, GZMB, H19, H2AX, H2BC26, H3C4, HABP2, HAMP, HARS1, HAS1, HAS2, HAS3, HAVCR1, HAVCR2, HBA1, HBA2, HBB, HBEGF,
HBG1, HCN1, HCN4, HCRT, HCRTR1, HCRTR2, HDAC1, HDC, HDGF, HERPUD1, HES1, HES5, HEXA, HEXB, HFE, HGF, HIF1A, HIPK2, HK2, HLA-A, HLA-B, HLA-C, HLA-DPA1, HLA-DPB1, HLA-DQA1,
HLA-DQB1, HLA-DRB1, HLA-DRB4, HLA-E, HLA-G, HMBOX1, HMGA2, HMGB1, HMGCR, HMMR, HMOX1, HNF1A, HNF1B, HNF4A, HNMT, HNRNPA1, HNRNPA2B1, HNRNPK, HNRNPL, HOTAIR, HOXA10, HOXA4, HOXA5, HOXA9, HOXB2,
HOXB4, HOXD1, HOXD3, HP, HPGD, HPSE, HRAS, HRH1, HSD11B1, HSD11B2, HSD17B1, HSD17B10, HSD17B2, HSD17B3, HSD17B7, HSD3B1, HSD3B2, HSF1, HSP90AA1, HSP90AB1, HSP90B1, HSPA1A, HSPA1B, HSPA4, HSPA5,
HSPA6, HSPA8, HSPB1, HSPD1, HSPG2, HTN3, HTR1A, HTR1B, HTR2A, HTR2C, HTR3A, HTR6, HTR7, HTRA1, HTRA2, HTT, HYAL1, IAPP, ICAM1, ICAM2, ICAM3, ICOS, ID1, ID2, ID4,
IDE, IDH1, IDH2, IDO1, IER5, IFI16, IFIT2, IFITM1, IFITM3, IFNA1, IFNA2, IFNAR2, IFNB1, IFNG, IFNGR1, IFNGR2, IFNL1, IFNL2, IFNL3, IGBP1, IGES, IGF1, IGF1R, IGF2, IGF2R,
IGFBP1, IGFBP2, IGFBP3, IGFBP7, IGHE, IGKC, IGL, IKBKB, IKZF1, IL10, IL10RA, IL12A, IL12B, IL12RB2, IL13, IL13RA1, IL13RA2, IL15, IL16, IL17A, IL17F, IL17RA, IL18, IL18BP, IL19,
IL1A, IL1B, IL1R1, IL1R2, IL1RN, IL2, IL20, IL21, IL22, IL22RA1, IL23A, IL23R, IL24, IL25, IL27, IL2RA, IL2RB, IL3, IL31, IL32, IL33, IL33R, IL36RN, IL4, IL4R,
IL5, IL5RA, IL6, IL6R, IL6ST, IL7, IL7R, IL9, ILK, IMPA2, IMPDH2, ING4, INHA, INHBA, INHBB, INPP1, INS, INSIG2, INSL3, INSL4, INSR, IRF1, IRF3, IRF5, IRF7,
IRGM, IRS1, IRS2, IRX2-DT, IRX4, ISG15, ITGA1, ITGA2, ITGA2B, ITGA3, ITGA4, ITGAE, ITGAM, ITGAV, ITGB1, ITGB2, ITGB3, ITGB8, ITLN1, ITPK1, ITPKC, ITSN1, IVL, JAG1, JAK1,
JAK2, JAK3, JUNB, JUND, JUP, KAT5, KCNA2, KCNA3, KCND1, KCND2, KCNH2, KCNJ11, KCNJ2, KCNJ5, KCNJ8, KCNK5, KCNMA1, KCNN3, KCNQ1, KCTD8, KDM1A, KDM4A, KDM4C, KDM5C, KDM6A,
KDM6B, KDR, KEAP1, KEL, KIF11, KIF14, KIF2C, KIF6, KIR2DL3, KIR2DL5A, KIR2DS1, KIR2DS2, KIR2DS3, KIR2DS5, KIR3DL1, KIR3DS1, KISS1, KISS1R, KIT, KITLG, KL, KLC1, KLF1, KLF11, KLF4,
KLF5, KLK10, KLK11, KLK15, KLK3, KLK6, KLRB1, KLRC1, KLRC2, KLRD1, KLRK1, KMT2A, KMT5A, KPNA2, KRAS, KREMEN1, KREMEN2, KRT14, KRT17, KRT18, KRT19, KRT6A, KRT8, L1CAM, LALBA,
LAMA1, LAMA2, LAMB3, LAMC2, LAMP1, LAMP2, LBP, LCA5, LCAT, LCN2, LCP1, LCT, LDHA, LDHB, LDHC, LDHD, LDLR, LEP, LEPQTL1, LEPR, LETM1, LGALS1, LGALS13, LGALS3, LGALS3BP,
LGALS9, LGI1, LHB, LHCGR, LIF, LIG1, LILRA3, LILRB1, LIMK1, LIMS1, LIN28A, LINGO1, LIPC, LIPE, LIPG, LMAN1L, LMNA, LMNB1, LMO2, LMTK3, LMX1A, LOC100289290, LOX, LOXL2, LOXL3,
LOXL4, LPA, LPL, LRAT, LRG1, LRP1, LRP5, LRP6, LRRFIP1, LRRK2, LTA, LTBP1, LTC4S, LTF, LTO1, LY96, LYN, LYVE1, LYZ, LZTS1, MAD2L1, MAFB, MAGEA3, MAGEC2, MAL,
MAML2, MAOA, MAOB, MAP1LC3A, MAP2K1, MAP2K3, MAP2K4, MAP2K6, MAP3K1, MAP4, MAP4K3, MAPK1, MAPK11, MAPK3, MAPK8, MAPT, MARCKS, MARVELD2, MASP2, MAZ, MBD1, MBL2, MBOAT4, MBTPS1, MC1R,
MC2R, MC3R, MC4R, MCAM, MCHR1, MCL1, MCM2, MCM4, MCM6, MCM7, MDK, MDM2, MDM4, MECOM, MECP2, MED12, MEF2C, MEF2D, MEFV, MEG3, MEGF10, MEIS1, MEN1, MEPE, MERTK,
MEST, MET, MGMT, MGP, MIA, MIB1, MICA, MICB, MIF, MIP, MIR100, MIR10A, MIR10B, MIR122, MIR125A, MIR126, MIR127, MIR130B, MIR133A1, MIR137, MIR141, MIR143, MIR145, MIR146A, MIR146B,
MIR147B, MIR149, MIR150, MIR151A, MIR155, MIR15A, MIR16-1, MIR17, MIR181A1, MIR182, MIR184, MIR185, MIR18A, MIR18B, MIR192, MIR195, MIR196A1, MIR196A2, MIR196B, MIR199A1, MIR199A2, MIR200C, MIR203A, MIR204, MIR205,
MIR206, MIR20A, MIR21, MIR210, MIR215, MIR221, MIR222, MIR223, MIR26A1, MIR26B, MIR27A, MIR29A, MIR30A, MIR31, MIR320A, MIR326, MIR34A, MIR425, MIR486-1, MIR494, MIR503, MIR650, MIR92A1, MIR92A2, MIRLET7A1,
MIRLET7B, MIRLET7G, MITF, MKI67, MLH1, MMAB, MME, MMP1, MMP10, MMP11, MMP12, MMP13, MMP14, MMP15, MMP2, MMP3, MMP7, MMP8, MMP9, MPDZ, MPG, MPL, MPO, MPST, MRAP2,
MRC1, MRE11, MS4A1, MSH2, MSH6, MSI1, MSI2, MSLN, MSR1, MSRB2, MSTN, MSX2, MT-ATP6, MT-ATP8, MT-CO2, MT-ND1, MT1F, MTA1, MTAP, MTCH2, MTERF1, MTHFR, MTNR1A, MTOR, MTR,
MTRR, MTTP, MUC1, MUC13, MUC16, MUC2, MUC4, MUC5AC, MUC6, MUM1, MUTYH, MX1, MYB, MYBL2, MYBPC2, MYBPC3, MYC, MYCN, MYD88, MYH1, MYH2, MYH9, MYO9B, MYOC, NAA60,
NACC1, NAIP, NAMPT, NAPSA, NAT1, NAT2, NBN, NCAM1, NCF4, NCOA1, NCR1, NCR2, NCR3LG1, NDRG1, NDRG2, NEDD4L, NEDD8, NEDD9, NEFL, NEIL1, NEK7, NES, NEUROD1, NEWENTRY, NF1,
NF2, NFATC1, NFATC2, NFE2L2, NFKB1, NFKB2, NFYC, NGF, NGFR, NKX2-1, NKX2-5, NLRP1, NLRP3, NMB, NME1, NNMT, NNT, NOB1, NOD1, NOD2, NOS1, NOS2, NOS3, NOTCH1, NOTCH2,
NOTCH3, NOTCH4, NOX1, NOX4, NPC1L1, NPM1, NPPA, NPPB, NPR1, NPR2, NPSR1, NPTX2, NPY, NPY2R, NQO1, NR1H2, NR1H3, NR1I2, NR1I3, NR3C1, NR3C2, NR4A2, NR5A1, NRAS, NRG1,
NRP1, NRP2, NRXN3, NT5C, NT5C3A, NT5E, NTF4, NTHL1, NTN1, NTRK1, NTRK2, NTRK3, NUCB2, NUCKS1, NUDCD1, NUMA1, NUP214, NXF1, NXPH1, OASL, OBP2A, ODC1, OGA, OGG1, OGT,
OLIG2, OLR1, OPN4, OPRK1, OPRL1, OPRM1, OPTN, OR51E2, ORAI1, ORAI2, ORAI3, ORM1, ORM2, OSBP2, OSBPL7, OSCAR, OSMR, OXT, OXTR, P2RX7, P2RY1, P2RY12, P2RY2, P2RY4, PA2G4,
PADI4, PAEP, PAFAH2, PAG1, PAK1, PAM, PANK2, PAOX, PAPPA, PAPSS1, PARK7, PARL, PARP1, PATJ, PAX2, PAX3, PAX5, PAX6, PAX7, PAX8, PCA3, PCAT1, PCNA, PCSK1, PCSK9,
PDCD1, PDCD1LG2, PDCD4, PDE11A, PDE2A, PDE4D, PDE7B, PDGFA, PDGFB, PDGFC, PDGFD, PDGFRA, PDGFRB, PDHA1, PDK2, PDLIM5, PDPN, PDX1, PDYN, PDZK1, PEBP1, PECAM1, PEMT, PENK, PEPD,
PER3, PEX5, PF4, PGA3, PGA5, PGC, PGF, PGPEP1, PGR, PGRMC1, PHEX, PHGDH, PHLDA1, PHPT1, PIAS3, PID1, PIK3CA, PIK3CB, PIK3CG, PIM1, PIM2, PINK1, PIP, PITX2, PIWIL1,
PKD1, PKLR, PKM, PLA2G2A, PLA2G4A, PLA2G7, PLA2R1, PLAT, PLAU, PLAUR, PLCB2, PLEKHA1, PLG, PLIN1, PLIN2, PLIN3, PLIN4, PLK1, PLK2, PLS3, PLSCR1, PLTP, PLXNA1, PLXNA2, PMAIP1,
PML, PNOC, PNPLA2, PNPLA3, PNPLA6, POLB, POLD3, POLD4, POLH, POLI, POLQ, POLR2A, POMC, PON1, PON2, PON3, POR, POSTN, POT1, POU2F1, POU3F2, POU4F1, POU5F1, PPARA, PPARD,
PPARG, PPARGC1A, PPBP, PPIA, PPM1G, PPP1R13L, PPP1R1B, PPP5C, PPY, PRDX2, PRDX3, PRDX4, PRDX5, PRDX6, PREP, PRF1, PRG2, PRKAA1, PRKAA2, PRKAB1, PRKAB2, PRKAG1, PRKAG2, PRKAR1A, PRKCA,
PRKCB, PRKCH, PRKCI, PRKCZ, PRKDC, PRKN, PRKRA, PRL, PRLR, PRM1, PRM2, PRNP, PRO2268, PROC, PROCR, PROK1, PROM1, PROP1, PROS1, PROX1, PROZ, PRPF31, PRPH2, PRR13, PRRC2A,
PRSS1, PRSS3, PRSS8, PRTN3, PSCA, PSEN1, PSEN2, PSIP1, PSMA2, PSMA6, PSMB9, PSMD4, PTCH1, PTEN, PTGDR2, PTGER2, PTGER3, PTGER4, PTGES, PTGIS, PTGS1, PTGS2, PTH, PTH1R, PTHLH,
PTK2, PTP4A1, PTP4A2, PTP4A3, PTPN1, PTPN11, PTPN21, PTPN22, PTPN5, PTPN6, PTPRR, PTPRS, PTTG1, PTTG1IP, PTX3, PYGO2, PYY, RAB1A, RAB25, RAB5A, RAC1, RAD21, RAD51, RAD52, RAF1,
RAG1, RAG2, RANGRF, RAP1A, RAPGEF3, RARA, RARB, RARRES2, RASGRP1, RASSF1, RB1, RBBP7, RBBP9, RBP1, RBP4, RDH8, RECK, RECQL4, RECQL5, REG1A, REG1B, REG4, REL, RELA, RELN,
REN, RET, RETN, REV1, RHD, RHOA, RHOC, RIC3, RICTOR, RLBP1, RLN2, RNASE2, RNASE3, RNASEL, RNASET2, RNF128, RNF19A, RNF20, ROCK1, RORA, RORC, ROS1, RP1, RP2, RPA1,
RPE65, RPGR, RPL13A, RPS27, RPS6KA3, RPS6KB1, RPS6KB2, RPSA, RRM1, RRM2B, RSF1, RUNX1, RUNX2, RUNX3, RXFP2, RXRA, RYR2, S100A1, S100A11, S100A12, S100A4, S100A6, S100A7, S100A8, S100A9,
S100B, S100P, S1PR1, S1PR3, SAA1, SALL4, SARS1, SART3, SATB1, SCD, SCG2, SCGB1A1, SCN1A, SCN5A, SCNN1G, SCRN1, SCUBE1, SDC1, SDC2, SDC4, SDHB, SDHD, SEC14L2, SEH1L, SEL1L,
SELE, SELENBP1, SELENOF, SELENOP, SELL, SELP, SELPLG, SEMA3B, SERBP1, SERPINA1, SERPINA12, SERPINA3, SERPINA5, SERPINB3, SERPINB4, SERPINB5, SERPINB7, SERPINC1, SERPINE1, SERPINF1, SERPINH1, SET, SF3B1, SFN, SFRP1,
SFRP4, SFTPA1, SFTPD, SGK1, SHANK1, SHANK3, SHBG, SHH, SHMT1, SIAH1, SIGLEC14, SIK2, SIM1, SIRPA, SIRT1, SKP2, SLC10A1, SLC12A3, SLC15A1, SLC15A2, SLC17A6, SLC19A1, SLC1A2, SLC22A1, SLC22A4,
SLC22A5, SLC22A6, SLC23A1, SLC23A2, SLC24A2, SLC24A5, SLC25A37, SLC25A4, SLC26A4, SLC28A1, SLC28A3, SLC29A1, SLC29A4, SLC2A1, SLC2A2, SLC2A3, SLC2A4, SLC2A9, SLC30A1, SLC30A3, SLC30A8, SLC31A1, SLC39A1, SLC39A2, SLC39A3,
SLC39A8, SLC40A1, SLC45A3, SLC46A1, SLC4A1, SLC5A1, SLC5A5, SLC67A1, SLC6A2, SLC6A3, SLC6A4, SLC6A6, SLC7A5, SLC9A1, SLCO1B1, SLCO1B3, SLPI, SLX4IP, SMAD1, SMAD2, SMARCA4, SMC1A, SMC3, SMN1, SMN2,
SMO, SMPD1, SMPD2, SMTN, SMYD3, SNAI1, SNAI2, SNAP25, SNCA, SNCB, SNRPN, SOCS1, SOCS2, SOCS3, SOCS4, SOCS7, SOD1, SOD2, SOD3, SOST, SOX1, SOX11, SOX18, SOX2, SOX9,
SP1, SPA17, SPARC, SPAST, SPHK1, SPI1, SPINK1, SPINT1, SPP1, SPRY2, SPRY4-IT1, SPTLC1, SPTLC2, SPTLC3, SQSTM1, SRA1, SRC, SRD5A1, SRD5A2, SRD5A3, SREBF1, SREBF2, SRI, SRSF1, SRSF6,
SRSF7, SRY, SSB, SSTR1, SSTR2, SSTR3, SSTR4, SSTR5, ST14, ST2, ST3GAL3, ST3GAL5, ST6GALNAC1, ST6GALNAC2, STAT1, STAT3, STAT4, STAT5A, STAT5B, STAT6, STC1, STIM1, STIM2, STIP1, STK11,
STK25, STMN1, STN1, STRA8, STS, STXBP2, STXBP3, SULF1, SULT1A1, SULT1A3, SULT1E1, SULT2A1, SUMF1, SUMO1, SYK, TAC1, TAC3, TACR1, TACR3, TAFAZZIN, TAGLN, TAL1, TAP1, TAP2, TARBP1,
TARDBP, TAS1R1, TAS1R3, TAS2R16, TBC1D4, TBC1D9, TBPL1, TBX21, TBX3, TBXA2R, TBXAS1, TCAP, TCF7L1, TCF7L2, TCIM, TCL1A, TCN2, TECTA, TECTB, TEK, TERC, TERF1, TERF2, TERF2IP, TERT,
TF, TFAM, TFE3, TFF2, TFF3, TFPI, TFR2, TFRC, TG, TGFA, TGFB1, TGFB1I1, TGFB2, TGFB3, TGFBI, TGFBR1, TGFBR2, TGM2, TH, THAP1, THAP7, THBD, THBS1, THBS2, THEMIS,
THPO, THRB, THSD7A, THY1, TIA1, TIAL1, TIAM1, TIMD4, TIMP1, TIMP2, TIMP3, TIRAP, TJP1, TK1, TKTL1, TLN1, TLR1, TLR10, TLR2, TLR3, TLR4, TLR5, TLR6, TLR7, TLR8,
TLR9, TMEM18, TMEM70, TMPO, TMPRSS2, TMPRSS4, TMPRSS6, TMSB15A, TMSB4X, TNC, TNF, TNFAIP3, TNFRSF10A, TNFRSF10B, TNFRSF10C, TNFRSF10D, TNFRSF11A, TNFRSF11B, TNFRSF17, TNFRSF18, TNFRSF1A, TNFRSF1B, TNFRSF4, TNFRSF6B, TNFRSF8,
TNFRSF9, TNFSF10, TNFSF11, TNFSF12, TNFSF13, TNFSF13B, TNFSF18, TNFSF4, TNFSF8, TNNI1, TNNI3, TNNT1, TNNT2, TNNT3, TNPO1, TNS2, TNS4, TOMM40, TOP2A, TOR1A, TP53, TP53BP1, TP53BP2, TP53INP1, TP63,
TP73, TPH1, TPH2, TPMT, TPO, TPSAB1, TRA2B, TRB, TREM1, TREM2, TRG, TRIB3, TRIM21, TRIM26, TRIM29, TRIM5, TRIM63, TRIO, TRO, TRPC1, TRPC3, TRPC4, TRPC6, TRPM7, TRPM8,
TRPV1, TRPV2, TRPV6, TSC1, TSC2, TSG101, TSHB, TSHR, TSLP, TSPO, TTN, TTR, TUBA1A, TUBB3, TUFT1, TWIST1, TXN, TXNDC2, TXNIP, TYMP, TYMS, TYR, UBC, UBE3A, UBE4A,
UCHL1, UCN, UCN2, UCN3, UCP1, UCP2, UCP3, UGT1A, UGT1A1, UGT1A10, UGT1A3, UGT1A4, UGT1A6, UGT1A8, UGT2B10, UGT2B15, UGT2B17, UGT2B7, UGT8, ULK1, UMPS, UNC5B, UNG, UPK2, URGCP,
URI1, USF1, USP22, UTS2, UXS1, VAMP7, VAV1, VAV3, VCAM1, VCAN, VCL, VDR, VEGFA, VEGFC, VEGFD, VHL, VIM, VIP, VKORC1, VPREB1, VTCN1, VTN, VWF, WASF1, WASHC5,
WASL, WEE1, WFDC2, WFIKKN2, WFS1, WIF1, WNK1, WNT1, WNT10A, WNT11, WNT2, WRN, WT1, WWC1, XBP1, XCR1, XDH, XIAP, XPA, XPC, XPO6, XRCC1, XRCC3, XRCC4, XRCC5,
XRCC6, YAP1, YBX3, YES1, YIPF3, YWHAB, YY1, ZAP70, ZBTB7A, ZEB1, ZFP36, ZFX, ZMIZ2, ZNF148, ZNF296, ZNF366, ZNF568, ZNF582

Set: higher
